Gene set: EEM syndrome
Species: Homo sapiens
Database: Enrichr library Rare Diseases AutoRIF ARCHS4 Predictions
Set type: genes associated with a disease
Resource: https://amp.pharm.mssm.edu/geneshot/

Genes (200):
TRRAP, MTA2, ANKRD52, TRAF7, GJB2, HYOU1, NECTIN1, FERMT1, PABPC4, KRT14, IFFO2, PHRF1, LRRC59, SMG5, GJB5, HDGF, COL18A1, PKP3, GATAD2A, PKM, TNFRSF10B, SACK1H, PKP1, LONP1, CLUH,
KHSRP, UPF1, EHD4, CLDN1, MOGS, KRT5, TRIM28, RCC2, TRIM29, IPO7, MYO1B, FBXL19, ARHGEF5, PRPF8, SUPT6H, JUP, CAPN1, PES1, LSR, WDR1, GPR87, HAS3, TINAGL1, HCFC1, CDC42BPB,
ABL1, YBX1, MYH9, HNRNPU, NOMO1, ZC3H7B, MICALL1, DHX37, SLC7A1, SLC7A5, GCN1, HNRNPUL1, NDST1, INTS1, VARS1, BLTP2, AP3D1, PRKCSH, HNRNPM, FURIN, SRRT, ADGRF4, LARP1, MCM4, PNLIPRP3,
RRBP1, SLC4A2, PRRC2A, IPO4, PERP, SEC61A1, ACTN1, COL17A1, SYMPK, ADAM15, NUP188, EIF4G1, LAMC2, POLR2A, TAOK2, ACIN1, SACK1G, DSP, F11R, FGFBP1, SND1, PIP5K1A, ILF3, RANGAP1, PIEZO1,
KDM5C, KRT6B, ICMT, HNRNPAB, GTF3C1, MYO1E, SEC16A, DIAPH1, LAMA3, SSRP1, PTBP1, SHC1, PTHLH, RAD23B, MLEC, SERPINB5, CDC42BPG, JAG2, GANAB, SLC1A5, ABCC1, VAV2, NFE2L1, KRT17, NACC1,
WDR5, UBE3C, EIF3B, MYBBP1A, ETF1, URB1, SERINC2, DLST, HNRNPL, SFN, SLC39A7, FLNB, NUP205, EIF3A, ATXN2L, PPRC1, STRN4, PRKDC, HUWE1, NSUN2, CLCA2, ERF, ITPR3, VCP, ACTN4,
FSCN1, ZDHHC5, IRF6, INCENP, UBTF, NOP9, TAF15, U2AF2, CNOT12, SRCAP, NOP14, CNOT1, FLII, SEMA3F, TJP2, CARM1, ATAD3A, LAMB3, LMNB1, DAZAP1, EEF2, FUBP3, ZNF598, TMEM63B, KPNB1,
PLCB3, GJB3, DSC3, SNX33, PDIA4, GALNT2, CCAR2, SDC1, APH1A, PRPF19, SLC39A14, P4HB, DSG3, AHCY, EPHB4, KIFC1, HDLBP, CALR, SERBP1, SCRIB, LMNB2, SMPD4, TFDP1, LAD1, PPM1G
